Relations of Homo sapiens BICD1 in curated interaction databases, through Pathway Commons

BICD1 interacts with AAK1 (BioGRID) [PMID 28718761]; ABI2 (BioGRID) [PMID 28718761]; ABL2 (BioGRID) [PMID 28718761]; ACACA (BioGRID) [PMID 28718761]; ADISSP (BioGRID) [PMID 28718761]; AGO1 (BioGRID) [PMID 28718761]; AGO3 (BioGRID) [PMID 28718761]; ALPI (HPRD) [PMID 17139249]; ANKRD26 (BioGRID) [PMID 28718761]; ANXA2 (BioGRID) [PMID 28718761]; AP1G1 (IntAct) [PMID 17139249]; ARFGAP1 (BioGRID) [PMID 28718761]; ARFGAP3 (BioGRID) [PMID 28718761]; ARFIP2 (BioGRID) [PMID 28718761]; ARHGAP12 (BioGRID) [PMID 28718761]; ARHGAP29 (BioGRID) [PMID 28718761]; ARHGAP32 (BioGRID) [PMID 28718761]; AZI2 (BioGRID) [PMID 28718761]; BCCIP (BioGRID) [PMID 28718761]; BICD2 (BioGRID/HPRD) [PMID 16473624, 28718761, 33961781]; BORCS5 (BioGRID) [PMID 28718761]; BRWD1 (BioGRID) [PMID 28718761]; BTF3L4 (BioGRID) [PMID 28718761]; C2CD3 (BioGRID) [PMID 28718761]; CALD1 (BioGRID) [PMID 28718761].
BICD1 interacts with CAPZA1 (BioGRID) [PMID 28718761]; CAPZB (BioGRID) [PMID 28718761]; CARMIL1 (BioGRID) [PMID 28718761]; CC2D1A (BioGRID) [PMID 28718761]; CCDC138 (BioGRID) [PMID 28718761]; CCDC88C (BioGRID) [PMID 28718761]; CENPE (BioGRID) [PMID 28718761]; CEP120 (BioGRID) [PMID 28718761]; CEP128 (IntAct/BioGRID) [PMID 26638075]; CEP135 (BioGRID) [PMID 34079125]; CEP164 (BioGRID) [PMID 28718761]; CEP170B (BioGRID) [PMID 28718761]; CEP192 (BioGRID) [PMID 28718761]; CEP41 (BioGRID) [PMID 28718761]; CEP55 (BioGRID) [PMID 28718761]; CFAP97 (BioGRID) [PMID 28718761]; CFTR (IntAct) [PMID 36012204]; CGNL1 (BioGRID) [PMID 28718761]; CIT (BioGRID) [PMID 31586073]; CKB (BioGRID) [PMID 28718761]; CLINT1 (BioGRID) [PMID 28718761]; CLIP1 (BioGRID) [PMID 28718761]; CNKSR3 (BioGRID) [PMID 28718761]; CNN3 (BioGRID) [PMID 28718761]; CNOT4 (BioGRID) [PMID 28718761].
BICD1 interacts with CORO1B (BioGRID) [PMID 28718761]; CPNE4 (HPRD) [PMID 12522145]; CRKL (BioGRID) [PMID 28718761]; CSNK1E (BioGRID) [PMID 28718761]; CTTN (BioGRID) [PMID 28718761]; CYLD (BioGRID) [PMID 28718761]; DBI (BioGRID) [PMID 28718761]; DBNL (BioGRID) [PMID 28718761]; DBT (BioGRID) [PMID 28718761]; DCTN1 (IntAct/HPRD) [PMID 16473624, 17139249]; DCTN2 (IntAct/HPRD) [PMID 17139249]; DCTN4 (BioGRID) [PMID 28718761]; DISC1 (IntAct/BioGRID) [PMID 17043677, 31413325]; DNMBP (BioGRID) [PMID 28718761]; DOCK4 (BioGRID) [PMID 28718761]; DSCAM (IntAct) [PMID 35914814]; DVL2 (BioGRID) [PMID 34299191]; DYNC1I1 (IntAct/BioGRID/HPRD) [PMID 17139249, 28718761]; DYNC1I2 (BioGRID) [PMID 28718761]; DYNC1LI1 (BioGRID) [PMID 28718761]; EEF2K (BioGRID) [PMID 28718761]; EIF4ENIF1 (BioGRID) [PMID 28718761]; ENSA (BioGRID) [PMID 28718761]; ENTR1 (BioGRID) [PMID 28718761]; EPS8 (BioGRID) [PMID 28718761].
BICD1 interacts with ERC1 (BioGRID) [PMID 28718761]; ESR2 (IntAct) [PMID 21182203]; FGFR4 (IntAct/BioGRID) [PMID 35384245]; FHL1 (BioGRID) [PMID 28718761]; FXR1 (IntAct/BioGRID) [PMID 21653829]; GGA1 (BioGRID) [PMID 28718761]; GGA3 (BioGRID) [PMID 28718761]; GIGYF2 (BioGRID) [PMID 28718761]; GPATCH1 (BioGRID) [PMID 28718761]; GPBP1 (BioGRID) [PMID 28718761]; GRK2 (BioGRID) [PMID 28718761]; GSK3A (IntAct/BioGRID/HPRD) [PMID 17139249, 28718761]; GSK3B (IntAct/HPRD) [PMID 17139249]; H1-5 (IntAct/BioGRID) [PMID 30021884]; HAUS4 (BioGRID) [PMID 28718761]; HAUS5 (BioGRID) [PMID 28718761]; HERC2 (BioGRID) [PMID 25476789, 28718761]; HGS (BioGRID) [PMID 28718761]; HNRNPL (BioGRID) [PMID 28611215]; HOOK2 (IntAct) [PMID 34882091]; HSPA2 (BioGRID) [PMID 28718761]; HSPA9 (BioGRID) [PMID 28718761]; IFFO1 (BioGRID) [PMID 28718761]; IFT22 (BioGRID) [PMID 28718761]; IFT27 (BioGRID) [PMID 28718761].
BICD1 interacts with IFT46 (BioGRID) [PMID 28718761]; IFT56 (BioGRID) [PMID 28718761]; IFT70A (BioGRID) [PMID 28718761]; IFT74 (BioGRID) [PMID 28718761]; IFT81 (BioGRID) [PMID 28718761]; INA (BioGRID) [PMID 28718761]; IPO8 (BioGRID) [PMID 28718761]; IQCJ-SCHIP1 (BioGRID) [PMID 33961781]; IRAK1 (BioGRID) [PMID 28718761]; IST1 (BioGRID) [PMID 28718761]; ITSN2 (BioGRID) [PMID 28718761]; JCAD (BioGRID) [PMID 28718761]; KANK2 (BioGRID) [PMID 28718761]; KCNK3 (IntAct) [PMID 36012204]; KIAA0232 (BioGRID) [PMID 28718761]; KIAA1671 (BioGRID) [PMID 28718761]; KIF14 (BioGRID) [PMID 28718761]; KIF7 (BioGRID) [PMID 28718761]; KRI1 (BioGRID) [PMID 28718761]; KRT19 (BioGRID) [PMID 28718761]; LASP1 (BioGRID) [PMID 28718761]; LCP1 (BioGRID) [PMID 28718761]; LIMD1 (BioGRID) [PMID 28718761]; LUZP1 (BioGRID) [PMID 28718761]; MACO1 (BioGRID) [PMID 28718761].
BICD1 interacts with MAPK14 (BioGRID) [PMID 21988832]; MAPRE1 (BioGRID) [PMID 35271311]; MCCC2 (BioGRID) [PMID 28718761]; MIB1 (BioGRID) [PMID 28718761]; MINDY4 (BioGRID) [PMID 28718761]; MLXIP (BioGRID) [PMID 28718761]; N4BP2 (BioGRID) [PMID 28718761]; NADK (BioGRID) [PMID 28718761]; NANS (BioGRID) [PMID 28718761]; NBN (BioGRID) [PMID 28718761]; NCKAP1 (BioGRID) [PMID 28718761]; NCKAP5L (BioGRID) [PMID 28718761]; NEDD1 (BioGRID) [PMID 28718761]; NEFL (IntAct/BioGRID) [PMID 28514442, 33961781]; NFATC3 (BioGRID) [PMID 28718761]; NIN (IntAct/BioGRID/HPRD) [PMID 17139249, 28718761]; NPM1 (IntAct/BioGRID) [PMID 30021884]; NRAS (BioGRID) [PMID 30639242]; NTRK1 (BioGRID) [PMID 25921289]; OCRL (BioGRID) [PMID 28718761]; OFD1 (BioGRID) [PMID 28718761]; PAN3 (BioGRID) [PMID 28718761]; PCCA (BioGRID) [PMID 28718761]; PCCB (BioGRID) [PMID 28718761]; PCM1 (IntAct/BioGRID) [PMID 26638075, 28718761].
BICD1 interacts with PDLIM3 (BioGRID) [PMID 28718761]; PDLIM5 (BioGRID) [PMID 28718761]; PIBF1 (BioGRID) [PMID 28718761]; PIN1 (BioGRID) [PMID 28718761]; PLEKHG1 (BioGRID) [PMID 28718761]; PLK1 (IntAct/BioGRID) [PMID 19596235]; POC5 (BioGRID) [PMID 28718761]; POLR2B (BioGRID) [PMID 28718761]; PPFIBP1 (BioGRID) [PMID 28718761]; PPM1A (BioGRID) [PMID 28718761]; PPP2R3A (BioGRID) [PMID 28718761]; PRDX4 (BioGRID) [PMID 28718761]; PROSER3 (BioGRID) [PMID 28718761]; PRPH (BioGRID) [PMID 34079125]; PTPN14 (BioGRID) [PMID 28718761]; PTPN23 (IntAct/BioGRID) [PMID 28718761, 32079660]; PXN (BioGRID) [PMID 28718761]; RAB6A (BioGRID/HPRD) [PMID 12401177, 12447383, 16473624]; RAB7A (BioGRID) [PMID 34432599]; RAD50 (BioGRID) [PMID 28718761]; RAPH1 (BioGRID) [PMID 28718761]; RARA (BioGRID) [PMID 30021884]; RASSF8 (BioGRID) [PMID 28718761]; RET (BioGRID) [PMID 26638075, 28718761]; RIBC1 (BioGRID) [PMID 28718761].
BICD1 interacts with RPL21 (BioGRID) [PMID 28718761]; RPS6KB1 (BioGRID) [PMID 28718761]; SASS6 (BioGRID) [PMID 28718761]; SCHIP1 (BioGRID) [PMID 33961781]; SCLT1 (BioGRID) [PMID 28718761]; SEC24B (BioGRID) [PMID 28718761]; SH3BP5L (IntAct/BioGRID) [PMID 28514442, 33961781]; SH3GL1 (BioGRID) [PMID 28718761]; SH3PXD2B (BioGRID) [PMID 28718761]; SHB (BioGRID) [PMID 28718761]; SHROOM3 (BioGRID) [PMID 28718761]; SIK3 (BioGRID) [PMID 28718761]; SIPA1L2 (BioGRID) [PMID 28718761]; SIPA1L3 (BioGRID) [PMID 28718761]; SMG7 (BioGRID) [PMID 28718761]; SNX18 (BioGRID) [PMID 28718761]; SNX4 (BioGRID) [PMID 28718761]; SNX9 (BioGRID) [PMID 28718761]; SORBS1 (BioGRID) [PMID 28718761]; SPATA2 (BioGRID) [PMID 28718761]; SPC24 (BioGRID) [PMID 28718761]; SQSTM1 (BioGRID) [PMID 30581152]; SSX2IP (BioGRID) [PMID 28718761]; ST7 (BioGRID) [PMID 28718761]; STAT3 (IntAct/BioGRID) [PMID 21988832, 28718761].
BICD1 interacts with STIL (BioGRID) [PMID 28718761]; STON1 (BioGRID) [PMID 28718761]; SUFU (BioGRID) [PMID 28718761]; SYBU (IntAct/BioGRID) [PMID 28514442, 33961781]; SYNJ1 (BioGRID) [PMID 28718761]; TAB1 (BioGRID) [PMID 28718761]; TAB2 (BioGRID) [PMID 28718761]; TAB3 (BioGRID) [PMID 28718761]; TAF1 (BIND) [PMID 12808131]; TANK (BioGRID) [PMID 28718761]; TBC1D31 (BioGRID) [PMID 28718761]; TBK1 (BioGRID) [PMID 28718761]; TBKBP1 (BioGRID) [PMID 28718761]; TES (BioGRID) [PMID 28718761]; TJP1 (BioGRID) [PMID 28718761]; TJP2 (BioGRID) [PMID 28718761]; TNIK (BioGRID) [PMID 28718761]; TNRC6A (BioGRID) [PMID 28718761]; TNRC6B (BioGRID) [PMID 28718761]; TNRC6C (BioGRID) [PMID 28718761]; TP53 (BioGRID) [PMID 28718761]; TRIM25 (BioGRID) [PMID 28718761]; TRIM37 (BioGRID) [PMID 28718761]; TRIM67 (BioGRID) [PMID 36215168]; TRIP6 (BioGRID) [PMID 28718761].
BICD1 interacts with TTC28 (BioGRID) [PMID 28718761]; TUBA8 (BioGRID) [PMID 28718761]; TUBB8 (BioGRID) [PMID 28718761]; TUBG1 (IntAct) [PMID 17139249]; UBR5 (BioGRID) [PMID 28718761]; UNK (BioGRID) [PMID 28718761]; USP53 (BioGRID) [PMID 28718761]; USP54 (BioGRID) [PMID 28718761]; VCPIP1 (BioGRID) [PMID 28718761]; VIM (BioGRID) [PMID 34079125]; VIRMA (BioGRID) [PMID 29507755]; WASF2 (BioGRID) [PMID 28718761]; WASL (BioGRID) [PMID 28718761]; WDR83 (BioGRID) [PMID 28718761]; XRN1 (BioGRID) [PMID 28718761].